central nervous system malformation
Homo sapiens, GenCC gene-disease validity submissions

Identifier: MONDO:0020022

Genes (3):
- ARHGAP39 (Rho GTPase activating protein 39): limited (autosomal recessive, Ambry Genetics)
- LMNB2 (lamin B2): limited (autosomal recessive, Ambry Genetics)
- NID1 (nidogen 1): strong (autosomal dominant, PanelApp Australia) PMID:12480912 PMID:23674478
